Organism: Homo sapiens
Source: Gene Ontology annotations
Aspect: molecular function
Evidence codes: IEA electronic annotation

Genes annotated directly (1):
- DPH7 (diphthamide biosynthesis 7): enables, IEA

GO term: diphthine methylesterase activity
Catalysis of the reaction: diphthine methyl ester + H2O = diphthine + H+ + methanol.
Identifier: GO:0061685
Parent terms: is a carboxylic ester hydrolase activity
